Disease: Fanconi anemia complementation group D1
Species: Rattus norvegicus
Database: Rat Genome Database disease ontology annotations
Description: A Fanconi anemia that has material basis in homozygous or compound heterozygous mutation in the BRCA2 gene on chromosome 13q13.
Identifier: DOID:0111089
Synonyms: FAD1; FANCD1
Parent terms: is a autosomal recessive disease; is a Fanconi anemia
Evidence codes: ISO sequence orthology; ISS sequence or structural similarity

Genes annotated directly (1):
- Brca2 (BRCA2, DNA repair associated): ISO from CTD; ISO from OMIM; ISO from ClinVar PMID:1044354; 2 more
